# regulation of protein folding in endoplasmic reticulum

Organism: Homo sapiens
Source: Gene Ontology annotations
Aspect: biological process
Evidence codes: TAS traceable author statement

Any process that modulates the rate, frequency or extent of the protein folding process that takes place in the endoplasmic reticulum (ER). Secreted, plasma membrane and organelle proteins are folded in the ER, assisted by chaperones and foldases (protein disulphide isomerases), and additional factors required for optimal folding (ATP, Ca2+ and an oxidizing environment to allow disulfide bond formation).

Genes annotated directly (1):
- HSPA5 (heat shock protein family A (Hsp70) member 5): involved in, TAS PMID:19816510

Identifier: GO:0060904
Parent terms: is a regulation of protein folding
Regulates: regulates protein folding in endoplasmic reticulum
